Gene set: Vitiligo-Associated Multiple Autoimmune Disease
Species: Homo sapiens
Database: Harmonizome dataset DisGeNET Gene-Disease Associations
Link: https://www.disgenet.org/browser/0/1/0/C1847835
Set type: disease
Association: gene-disease associations curated from genetic association studies
Measurement: genetic association by data aggregation from genome-wide association and other genetic association studies

Genes (286):
ABCB6, ABO, ABR, ACE, ACHE, ADRB2, AHR, AHSA1, AIMP2, AIRE, ALB, ALOX12, ALOX15, APEX1, AQP3, ASIP, ATN1, BCHE, BCL2, BRAF, BTNL2, C1GALT1C1, C4BPA, CALR, CALR3,
CANX, CARD14, CAT, CBR1, CCDC88A, CCL20, CCL5, CCN3, CCR5, CCR6, CD274, CD4, CD40, CD69, CDH1, CDK5RAP1, CDX2, CIITA, COMT, CP, CRH, CRHR1, CRK, CSF2, CTLA4,
CTNNB1, CXCL10, CXCL11, CXCL12, CXCL16, CXCL8, CXCR3, CXCR5, CXCR6, DCT, DDR1, DDX6, DECR1, DEFB1, DKK1, EDN1, ELN, ERCC1, ESR1, FAS, FASLG, FBXO11, FGF2, FGFR2, FLNB,
FOXD3, FOXO3, FOXP3, G6PD, GABPA, GATA3, GCH1, GDF15, GLI1, GPX1, GRAP2, GSTK1, GSTM1, GSTM2, GSTP1, GSTT1, GZMB, HAVCR2, HLA-A, HLA-B, HLA-C, HLA-DOA, HLA-DPB1, HLA-DQA1, HLA-DQA2,
HLA-DQB1, HLA-DRB1, HLA-DRB3, HLA-DRB4, HLA-E, HLA-F, HLA-G, HMGB1, HMOX1, HPGDS, HSPA1A, HSPA1B, HSPA4, ICAM1, IDO1, IFNA1, IFNA13, IFNAR1, IFNB1, IFNE, IFNG, IFNL3, IFNLR1, IGF1, IL10,
IL15, IL17A, IL17B, IL17F, IL19, IL1A, IL1B, IL1RN, IL2, IL20, IL20RA, IL20RB, IL22, IL22RA2, IL23A, IL24, IL26, IL2RB, IL4, IL6, ISYNA1, ITGAE, JAK1, KIDINS220, KIT,
KITLG, KLK3, KLRC1, LGI3, LINC02210-CRHR1, LMNA, LRR1, LTA, MAOB, MAP2K7, MAPK1, MAPK14, MBD1, MBD3, MBL2, MC1R, MCHR1, MDM2, MIF, MITF, MLANA, MMRN1, MPO, MSRA, MT-CO2,
MTHFR, MTRR, MYCBP2, MYG1, NAIP, NFE2, NFE2L2, NLE1, NLN, NLRP1, NLRP3, NOS2, NPY, NR1H2, NR1H3, NRG1, NUDT10, NXF1, OPN4, OPRM1, PAH, PARP1, PDCD1, PDGFRB, PDLIM7,
PGD, PGP, PIK3CA, PIK3CB, PIK3CD, PIK3CG, PMEL, POLDIP2, POMC, PPARD, PPARG, PPBP, PRDX2, PRDX5, PRDX6, PRL, PRNP, PRSS1, PSMB10, PSMB8, PSMB9, PTGS2, PTPN22, PYDC1, QDPR,
QPCT, RANBP2, RBM45, RMDN1, RMDN2, RMDN3, RNASET2, RNF19A, ROS1, RPGRIP1L, RPS6KB1, RTL1, S100A1, S100B, SAFB, SEC14L2, SH2B2, SH2D1A, SIRT3, SLC16A12, SLC18A2, SLC67A1, SLCO6A1, SMOC2, SOAT1,
SOD1, SOD2, SOD3, SOX10, SP1, STRN3, SUMO1, SYBU, TAP1, TBP, TGFB1, TGFBR2, TH, TLR2, TLR3, TLR4, TNC, TNF, TP53, TRAF2, TRPC1, TRPM1, TRPM2, TSBP1, TSLP,
TXNDC5, TYR, TYRP1, USO1, VDR, VEGFA, VIT, XBP1, XRCC1, ZMIZ1, ZNF410
